# cyclosporin A binding

Organism: Rattus norvegicus
Source: Gene Ontology annotations
Aspect: molecular function
Evidence codes: IDA direct assay; TAS traceable author statement

Binding to cyclosporin A, a cyclic undecapeptide that contains several N-methylated and unusual amino acids.

Genes annotated directly (5):
- Ppia (peptidylprolyl isomerase A): enables, IDA PMID:19832699
- Ppial4d (peptidylprolyl isomerase A (cyclophilin A)-like 4D): enables, IDA PMID:19832699
- Ppic (peptidylprolyl isomerase C): enables, TAS PMID:15647740
- Ppid (peptidylprolyl isomerase D): enables, IDA PMID:19832699
- Ppif (peptidylprolyl isomerase F): enables, IDA PMID:1599421

Identifier: GO:0016018
Parent terms: is a binding
